Relations of Homo sapiens RASL10B in MSigDB transcription factor motif sets, through Pathway Commons

RASL10B has its expression controlled by ATF2; CEBPD; HLF; LHX3; NFIL3; NHLH1; REPIN1; TCF3; TFAP4; VSX1; ZHX2.